Organism: Canis lupus familiaris
Source: Gene Ontology annotations
Aspect: biological process
Evidence codes: IEA electronic annotation; ISS sequence or structural similarity

Genes annotated directly (1):
- PRKCD (protein kinase C delta): involved in, IEA; ISS

Genes annotated directly: involved in, IEA (5):
- ADAMTS18 (ADAM metallopeptidase with thrombospondin type 1 motif 18)
- ALOX12 (arachidonate 12-lipoxygenase, 12S type)
- CD9 (CD9 molecule)
- SH2B3 (SH2B adaptor protein 3)
- TMX1 (thioredoxin related transmembrane protein 1)

GO term: negative regulation of platelet aggregation
Any process that decreases the rate, frequency or extent of platelet aggregation. Platelet aggregation is the adhesion of one platelet to one or more other platelets via adhesion molecules.
Identifier: GO:0090331
Parent terms: is a negative regulation of platelet activation; is a negative regulation of homotypic cell-cell adhesion; is a regulation of platelet aggregation
Regulates: negatively regulates platelet aggregation
